# JHOM-1

Organism: Homo sapiens
Source: Enrichr library DepMap WG CRISPR Screens Broad CellLines 2019
Set type: genes whose CRISPR knockout reduces the fitness of a cancer cell line
Resource: https://depmap.org/

Genes (316):
CDYL, EIF4E2, TREML2, PGPEP1, NUP58, PPIAL4D, GATAD2A, LARP4, SLC25A28, EEF1E1, MZT2A, POLE3, TYW1B, EML2-AS1, CTBP2, CENPP, BRD8, CNEP1R1, MCM10, HASPIN, TEPSIN, LENG1, DERL2, SETD5, WRAP53,
ESPN, VPS72, ZNF24, BLTP2, ALG9, YTHDF2, PLEKHN1, RNASEH2A, NSMCE4A, LINC02875, GPR61, EGLN1, PALB2, OSBP, GPI, CKAP2, ATP6V0D1, CDK4, PDZK1IP1, TBP, KRTAP21-1, GTF2F1, USP17L12, VPS54, TMPO,
SYT15, SNRPA, PRKAR2A, PSRC1, ARHGEF7, PDCL, FUBP1, BOLA2, UPF3A, DPH5, RBM33, ATMIN, RBM18, SETD1B, TAPT1, CSNK2A3, PTTG1, CDC42SE1, LMNB1, SP2, WDR83, RELA, RRAGA, KMT5A, ESCO2,
KDELR1, ARMC6, ZBTB7A, KRTAP9-2, INTS12, MAFK, UBALD1, PARN, CNOT6, WNT11, CBLN1, LIAS, RFK, SSB, APC, CEP135, LEO1, CCS, RREB1, USP14, USP17L5, CIT, KIF20A, SUCO, ASF1B,
DHX35, CHTF18, PCNX3, MSRB1, CDK5RAP2, LARP1, ANKRD17, RITA1, FAAP20, CDCA3, CTDSPL2, PCNT, NFE2L2, EXO1, TPM4, PSMD9, KIF18B, FBXW11, RPL26L1, PRAMEF17, ANKRD11, IREB2, XYLT2, TIAL1, POLR1G,
MAD2L1BP, GDI2, GTF2H2, CTDNEP1, DDX19B, GLRX3, PXN, TAF6L, KRTAP9-4, LSM14A, DDN, EFR3A, EMC2, UCHL5, TRNP1, CCDC78, BET1, WBP4, VWA1, GPHRA, DNMT1, SNED1, PRAMEF5, DIPK1A, ADPGK,
ADAR, NCOA4, WBP1L, DSCC1, SNRPB2, FSAF1, SUPT7L, STX4, MYCBP, CSNK2A1, WDR48, ARPP19, TRIM49C, ATP6V0E1, RANBP1, RAD1, CDK13, TVP23C, C6orf15, C1orf74, PPME1, CEPT1, ARHGEF5, SMARCA5, TMCO6,
SFR1, ACD, DPH2, VPS4A, ALG8, PSAT1, LIMS1, HSD11B1L, RNF169, VPS4B, CEP55, ATG9A, PA2G4, SPTSSA, ITGAV, GTF2I, SCRT1, C19orf25, DNAJA1, GPATCH1, LCE1E, MMP17, H2AC18, SCAF4, LIN54,
PIP5K1A, OR2A1, YPEL1, NFATC2IP, VPS16, PDCD6IP, DTX2, WDTC1, XRCC1, STXBP3, KCTD10, EAF1, NPIPB5, BAZ1B, STN1, CEP152, RAB18, ZNF174, ZFP36L1, NPIPA5, SCAF8, RHOA, CCDC12, ZFTRAF1, SET,
SCNM1, SLC2A1, MAEA, HNRNPCL1, ABHD17A, ELP4, STRA13, TAX1BP1, ZNF511, ASF1A, ZNF143, MINDY2, RBM4, ARMC5, KCNJ4, CTXN1, RFPL4A, PABIR1, DPH1, SPDYE1, SPG21, PUM1, EED, PTAR1, BBLN,
ATG2A, UBE2S, GCSH, ATP1B3, OGA, TAF1A, ACTR5, CCP110, PKD1, GTSE1, TIGD1, ZNF133, TMEM240, CSDE1, ZNHIT1, SQSTM1, DPPA5, ELOA, KIF2C, CARM1, SLBP, UBE4B, BOD1L1, POLE4, RPP25L,
ZFR, ARL8B, OR3A3, BRD2, CDK12, MED25, CPAP, MBD3L2, GTF3C3, ASPM, HS6ST1, EPC2, BRAT1, GOLGA6L10, TADA1, TTC14, SUPT3H, COPS9, PRDX1, PAX8, USP19, SDHAF1, RB1CC1, DUSP22, TRAF2,
FDX2, ALX3, AKR7A3, COX11, RAD54L2, HCRTR1, REXO2, SEPHS1, ZNF335, ZZZ3, RFC1, MED16, KRTAP4-7, VPS37C, AAAS, SLC25A37
